Curated Gene Ontology annotations of one organism
Evidence codes: ISS sequence or structural similarity

mitochondrial inner membrane (cellular component, GO:0005743)
- MT-CYB (Cytochrome b): located in, ISS

Organism: Akodon mimus
